# semi-lunar valve development

Organism: Bos taurus
Source: Gene Ontology annotations
Aspect: biological process
Evidence codes: IEA electronic annotation

The process whose specific outcome is the progression of a semi-lunar valve over time, from its formation to the mature structure.

Genes annotated directly (1):
- BMPR2 (bone morphogenetic protein receptor type 2): involved in, IEA

Further genes annotated to more specific terms (26):
- ELN (elastin)
- ROBO2 (roundabout guidance receptor 2)
- GATA5 (GATA binding protein 5)
- STRA6 (signaling receptor and transporter of retinol STRA6)
- TNFRSF1A (TNF receptor superfamily member 1A)
- TWIST1 (twist family bHLH transcription factor 1)
- TIE1 (tyrosine kinase with immunoglobulin like and EGF like domains 1)
- TGFB1 (transforming growth factor beta 1)
- TBX20 (T-box transcription factor 20)
- JAG1 (jagged canonical Notch ligand 1)
- NOTCH1 (notch receptor 1)
- EFNA1 (ephrin A1)
- GATA3 (GATA binding protein 3)
- SOX9 (SRY-box transcription factor 9)
- EMILIN1 (elastin microfibril interfacer 1)
- ADAMTS5 (ADAM metallopeptidase with thrombospondin type 1 motif 5)
- NOTCH2 (notch receptor 2)
- RB1 (RB transcriptional corepressor 1)
- HEYL (hes related family bHLH transcription factor with YRPW motif like)
- ADAMTS19 (ADAM metallopeptidase with thrombospondin type 1 motif 19)
- GATA4 (GATA binding protein 4)
- SMAD2 (SMAD family member 2)
- SLIT3 (slit guidance ligand 3)
- GJA5 (gap junction protein alpha 5)
- BMP4 (bone morphogenetic protein 4)
- RHOA (ras homolog family member A)

Identifier: GO:1905314
Synonyms: semilunar valve development; semilunar valves development
Parent terms: is a heart valve development
Child terms with annotated genes: aortic valve development (22); pulmonary valve development (14)
